# ZNF436 (zinc finger protein 436)

Organism: Homo sapiens
Source: ChEA3 tissue library, osteoblast
Content: genes co-expressed with the factor in samples of this tissue

Co-expressed genes (300):
EPS15 JMY FRS2 BLTP1 ACAP2 RB1CC1 SNX13 SNRK SMAD4 APPBP2 MPDZ DOP1A ZSCAN23 VPS13B ATM USP34 DMXL1 TBC1D12 XRN1 SPG11 SCYL3 VPS50 MIER1 ARHGAP12 CPLANE1
HECTD1 FBXL4 MYCBP2 TMEM106B RALGAPA1 VPS13D ATF2 SETX ZNF776 ZBTB1 PCMTD1 TRIM13 KMT2C TCP11L2 RESF1 ATG2B UBR2 ECPAS SHPRH WASHC4 ZNF510 DENND4C MKLN1 ZYG11B HECA
PARGP1 BRWD1 ASB8 ELF2 HIPK3 ZNF624 PSEN1 ZBTB44 DST ZC3H11A NCOA2 CARF UBE4A ZFYVE9 ANKRD36 SPAST ZNF772 ZNF417 TTBK2 ZKSCAN8 RBMS3 CDH11 CAPN7 TRAPPC8 ZNF91
EXOC4 ZNF615 STX17 SNX14 POFUT3 FBXO3 WDR11 TBL1XR1 HELZ SLC30A7 ZNF33A BTBD8 CLIP4 N4BP2L2 MED13 ATAD2B ZBTB37 ZRANB1 TRPM7 MON2 ANKIB1 ARHGAP5 HBP1 PIKFYVE UBXN7
ZMYM2 RP11-317B17.4 ZNF573 SAMTOR ZNF638 ARHGEF12 RP11-274B21.1 ZBED6 UBR5 ZZZ3 HERC1 FBXO25 CD160 VWA8 SERAC1 UBN2 CREBRF JMJD1C TBC1D5 ELK4 VGLL3 TTN DSE TTC34 ZNF652
DCDC2B ZNF227 TOGARAM1 NF1 CDK13 PTEN TECRL RAB11FIP1P1 VPS8 ZNF529 MIB1 SLC49A4 OTULIN USP9X KIF27 WDFY3 ZNF780B TRAPPC11 ANKRD10 DNAJC13 AC092881.1 TOR1AIP1 ZNF836 SBF2 MYO1E
RIMKLBP2 BICC1 EPM2AIP1 KANSL1L TNKS TUT4 PDXDC2P N4BP2 BBS9 ZSCAN31 BRD10 RPS4XP5 RP11-64D22.1 BNC2 ZNF75D RP11-484L7.2 DPY19L1P1 TMEM135 ARIH1 ZNF805 BMS1P2 LRBA KCTD18 BAZ2B BIRC6
ZBTB41 ANKRD18EP BMPR1A AASDH EML4 LPAR6 VPS13C ZNF12 KIDINS220 TBCK GCSAML ADGB DENND4A USP45 PLEKHM3 SAYSD1 B3GALNT2 RAB33B PAPOLG TDRD3 GGNBP1 TMEM64 CENPC PCDH18 RRAGB
ZNF17 SNX18 ZXDB ATL3 ZBTB20 DCAF10 INVS SLC66A3 LRRC37A16P CFL1P1 ZNF181 FAM185A ZNF623 PIK3C2A ATMIN DENND1B CEP350 MACF1 NBAS AC000367.1 GOLM2 GAB1 ASAP3 UBR4 ZNF570
ZNF800 PALS2 LCA5 DYRK1A INO80D ZNF221 CSNK1A1 ANKRD36C TP53INP1 KLHL24 BCLAF3 COG3 TRIM4 TIGD1 BBX TANK ZNF808 FMO5 SMG1 SKIC3 PAN3 S100PBP IL6ST ZMYM5 KRABD2
WDR7 CAND1 ZNF708 AASS POLR2M KRIT1 TEX35 ZNF717 CSPG4P11 PIK3CA HMBOX1 TRIM33 KDM5A ZNF148 TRIM2 ARB2A PEX1 POLI SLC2A3P2 ZBTB10 RUFY3 ZNF236 RP11-1023L17.1 CEP85L DNAH1
ZNF81 RBM12B CTBP2P8 CSNK1G3 PGBD2 PPM1A NOTCH2 CDC42BPA OXR1 CATSPERE ERCC6L2 BBS12 DCAF17 RHOBTB3 MARCKSL1P1 SWT1 ANKAR MAF C1orf198 LRIG2 ZNF606 PRKCI LNPEP PHKB MARCKS
